Mantle cell lymphoma
Homo sapiens, miEAA, MNDR precursor

microRNAs (20):
hsa-let-7b hsa-let-7c hsa-let-7d hsa-mir-150 hsa-mir-155 hsa-mir-15a hsa-mir-16-1 hsa-mir-17 hsa-mir-18a hsa-mir-19a hsa-mir-19b-1 hsa-mir-20a hsa-mir-20b hsa-mir-223 hsa-mir-26a-1 hsa-mir-26a-2 hsa-mir-29a hsa-mir-29b-1 hsa-mir-29c hsa-mir-92a-1
